Organism: Rattus norvegicus
Source: Rat Genome Database disease ontology annotations
Evidence codes: ISO sequence orthology

Genes annotated directly (2):
- Bicd2 (BICD cargo adaptor 2): ISO from ClinVar PMID:24002164
- Reep1 (receptor accessory protein 1): ISO from OMIM; ISO from ClinVar PMID:16826527

Disease: autosomal dominant distal hereditary motor neuronopathy 12
An autosomal dominant distal hereditary motor neuronopathy that has material basis in heterozygous mutation in the REEP1 gene on 2p11.2.
Identifier: DOID:0111205
Synonyms: DHMN5B; DHMN VB; distal hereditary motor neuronopathy, Harding type VB; distal hereditary motor neuronopathy type 5B; distal hereditary motor neuronopathy type VB; distal hereditary motor neuropathy, Harding type VB
Parent terms: is a autosomal dominant distal hereditary motor neuronopathy
